Organism: Homo sapiens
Source: miEAA, miRBase Cluster precursor

microRNAs (2):
- hsa-mir-133a-2
- hsa-mir-1-1

microRNA set: chr20 62554306 62565013
